lip disease
Drosophila melanogaster, Alliance of Genome Resources disease annotations

A mouth disease located in the lip.

Identifier: DOID:9297
Synonyms: disease of lips; lip diseases
Parent terms: is a mouth disease
Child terms with annotated genes: orofacial cleft (57); cleft lip (21); stomatitis (8)
Evidence codes: IEA electronic annotation

Associated genes (1):
- p53 (p53): marker via orthology, IEA based on TP53 (Hsa)

Further genes annotated to more specific terms (63):
- AcCoAS (Acetyl Coenzyme A synthase)
- Art1 (Arginine methyltransferase 1)
- Axn (Axin)
- betaTub56D (beta-Tubulin at 56D)
- btl (breathless)
- Cat (Catalase)
- CatB (Catalase B)
- Cdc42 (Cell division cycle 42)
- CG12104 (uncharacterized protein)
- CG14694 (uncharacterized protein)
- CG17036 (uncharacterized protein)
- CG18190 (uncharacterized protein)
- CG32371 (uncharacterized protein)
- CG6574 (uncharacterized protein)
- CG7560 (uncharacterized protein)
- CG8483 (uncharacterized protein)
- CG9109 (uncharacterized protein)
- cher (cheerio)
- cpb (capping protein beta)
- Cyt-b5 (Cytochrome b5)
- Dll (Distal-less)
- dpp (decapentaplegic)
- Dr (Drop)
- dve (defective proventriculus)
- Eb1 (Eb1)
- Fas3 (Fasciclin 3)
- Fili (Fish-lips)
- grh (grainy head)
- GstT1 (Glutathione S transferase T1)
- GstT2 (Glutathione S transferase T2)
- GstT3 (Glutathione S transferase T3)
- GstT4 (Glutathione S transferase T4)
- hbn (homeobrain)
- Hsp60A (Heat shock protein 60A)
- Hsp60B (Heat shock protein 60B)
- Hsp60C (Heat shock protein 60C)
- Hsp60D (Heat shock protein 60D)
- hth (homothorax)
- htl (heartless)
- IKKbeta (I-kappaB kinase beta)
- lectin-22C (lectin-22C)
- ltl (larval translucida)
- Nedd4 (Nedd4)
- ocm (over compensating males)
- p120ctn (p120 catenin)
- pb (proboscipedia)
- Piezo (piezo)
- Pph13 (PvuII-PstI homology 13)
- pug (pugilist)
- Pzl (Piezo-like)
- Ror (Ror)
- rt (rotated abdomen)
- sax (saxophone)
- Sdc (Syndecan)
- so (sine oculis)
- spdi (split discs)
- Stacl (Stac-like)
- Su(var)3-3 (Suppressor of variegation 3-3)
- TfAP-2 (Transcription factor AP-2)
- Trim9 (Tripartite motif containing 9)
- Ufd1 (Ubiquitin fusion-degradation 1-like)
- yki (yorkie)
- zip (zipper)
